GO0030247 polysaccharide binding
Mus musculus, miEAA, miRWalk GO mature

microRNAs (2):
mmu-miR-223-3p, mmu-miR-340-5p
